Organism: Pseudomonas aeruginosa PAO1
Source: Gene Ontology annotations
Aspect: molecular function
Evidence codes: IBA biological aspect of ancestor; IDA direct assay; IEA electronic annotation

Genes annotated directly (3):
- fdnG (formate dehydrogenase-O major subunit): enables, IDA PMID:3038081; IBA; IEA
- fdnI: enables, IDA PMID:3038081; IBA
- fdnH: enables, IDA PMID:3038081; IBA

GO term: formate dehydrogenase (quinone) activity
Catalysis of the reaction: formate + a quinone = CO2 + a quinol.
Identifier: GO:0036397
Parent terms: is a oxidoreductase activity, acting on CH or CH2 groups, quinone or similar compound as acceptor
